EPHA8 (EPH receptor A8)
Homo sapiens, KEA3, BioGRID 2021 library

Content: binding partners from BioGRID

Interacting proteins (15):
DARS2, ANKS1B, ENDOG, G3BP1, ZNF746, CBL, AK4, LRRK1, FYN, HSCB, EFNA5, PIK3CG, PSMC5, PTPRD, ANKS1A
